# Short stature due to GHSR deficiency ORPHA:314811

Organism: Homo sapiens
Source: Enrichr library Orphanet Augmented 2021
Set type: genes associated with a disease
Resource: http://www.orphadata.org/

Genes (101):
- OR11G2 (olfactory receptor family 11 subfamily G member 2)
- OR8U3 (olfactory receptor family 8 subfamily U member 3)
- ABCD1P5 (ATP binding cassette subfamily D member 1 pseudogene 5)
- IRX1P1 (iroquois homeobox 1 pseudogene 1)
- DUX4L7 (double homeobox 4 like 7 (pseudogene))
- ADAM30 (ADAM metallopeptidase domain 30)
- TAS1R2 (taste 1 receptor member 2)
- OR6C3 (olfactory receptor family 6 subfamily C member 3)
- DUX4L21 (double homeobox 4 like 21 (pseudogene))
- POM121L13P (POM121 transmembrane nucleoporin like 13, pseudogene)
- TBC1D3P3 (TBC1 domain family member 3 pseudogene 3)
- OR2J2 (olfactory receptor family 2 subfamily J member 2)
- KIR2DP1 (killer cell immunoglobulin like receptor, two Ig domains pseudogene 1)
- OR1D2 (olfactory receptor family 1 subfamily D member 2)
- OR56A4 (olfactory receptor family 56 subfamily A member 4)
- REXO1L6P (REXO1 like 6, pseudogene)
- AC127383
- FAM90A9 (family with sequence similarity 90 member A9)
- OR7E23P (olfactory receptor family 7 subfamily E member 23 pseudogene)
- OR10H5 (olfactory receptor family 10 subfamily H member 5)
- OR11H1 (olfactory receptor family 11 subfamily H member 1)
- OR2T12 (olfactory receptor family 2 subfamily T member 12)
- GPR148 (G protein-coupled receptor 148)
- DUX4L22 (double homeobox 4 like 22 (pseudogene))
- SUN5 (Sad1 and UNC84 domain containing 5)
- OR13C9 (olfactory receptor family 13 subfamily C member 9)
- OR51L1 (olfactory receptor family 51 subfamily L member 1)
- OR1D5 (olfactory receptor family 1 subfamily D member 5)
- WDR95P (WD repeat domain 95, pseudogene)
- SAGE4P (sarcoma antigen 4, pseudogene)
- POM121L10P (POM121 transmembrane nucleoporin like 10, pseudogene)
- OR4C5 (olfactory receptor family 4 subfamily C member 5)
- ZNF646P1 (zinc finger protein 646 pseudogene 1)
- OR4M1 (olfactory receptor family 4 subfamily M member 1)
- KIR3DP1 (killer cell immunoglobulin like receptor, three Ig domains pseudogene 1)
- OR4K15 (olfactory receptor family 4 subfamily K member 15)
- CYP11B2 (cytochrome P450 family 11 subfamily B member 2)
- OR14J1 (olfactory receptor family 14 subfamily J member 1)
- OR2F2 (olfactory receptor family 2 subfamily F member 2)
- OR2V2 (olfactory receptor family 2 subfamily V member 2)
- PNLIP (pancreatic lipase)
- OR10H4 (olfactory receptor family 10 subfamily H member 4)
- OR2M2 (olfactory receptor family 2 subfamily M member 2)
- KCNK16 (potassium two pore domain channel subfamily K member 16)
- OR10G3 (olfactory receptor family 10 subfamily G member 3)
- DUX4L23 (double homeobox 4 like 23 (pseudogene))
- TRIM64C (tripartite motif containing 64C)
- TUBB8P5 (tubulin beta 8 class VIII pseudogene 5)
- OR11H2 (olfactory receptor family 11 subfamily H member 2)
- OR2T7 (olfactory receptor family 2 subfamily T member 7 (gene/pseudogene))
- GHSR (growth hormone secretagogue receptor)
- SYCN (syncollin)
- OR2G2 (olfactory receptor family 2 subfamily G member 2)
- FAM47B (family with sequence similarity 47 member B)
- KIR3DL3 (killer cell immunoglobulin like receptor, three Ig domains and long cytoplasmic tail 3)
- OR4D6 (olfactory receptor family 4 subfamily D member 6)
- OR10A7 (olfactory receptor family 10 subfamily A member 7)
- REXO1L8P (REXO1 like 8, pseudogene)
- ANKRD60 (ankyrin repeat domain 60)
- OR13C4 (olfactory receptor family 13 subfamily C member 4)
- OR7D4 (olfactory receptor family 7 subfamily D member 4)
- OR1L1 (olfactory receptor family 1 subfamily L member 1)
- OR9Q2 (olfactory receptor family 9 subfamily Q member 2)
- OR10C1 (olfactory receptor family 10 subfamily C member 1)
- OR13F1 (olfactory receptor family 13 subfamily F member 1)
- OR5AU1 (olfactory receptor family 5 subfamily AU member 1)
- OR4D2 (olfactory receptor family 4 subfamily D member 2)
- OR4D11 (olfactory receptor family 4 subfamily D member 11)
- OR3A4P (olfactory receptor family 3 subfamily A member 4 pseudogene)
- SLC29A4P2 (solute carrier family 29 member 4 pseudogene 2)
- NOBOX (NOBOX oogenesis homeobox)
- OR10H2 (olfactory receptor family 10 subfamily H member 2)
- OR2A5 (olfactory receptor family 2 subfamily A member 5)
- OR10H3 (olfactory receptor family 10 subfamily H member 3)
- OR2J1 (olfactory receptor family 2 subfamily J member 1)
- OR2Z1 (olfactory receptor family 2 subfamily Z member 1)
- OR6K2 (olfactory receptor family 6 subfamily K member 2)
- OR1D4 (olfactory receptor family 1 subfamily D member 4)
- DUX4L24 (double homeobox 4 like 24 (pseudogene))
- OR5BS1 (olfactory receptor family 5 subfamily BS member 1)
- OR52B4 (olfactory receptor family 52 subfamily B member 4)
- CELA3A (chymotrypsin like elastase 3A)
- FAM231C
- UBTFL2 (UBTF like 2 (pseudogene))
- TAS2R7 (taste 2 receptor member 7)
- OR1S2 (olfactory receptor family 1 subfamily S member 2)
- OR2M5 (olfactory receptor family 2 subfamily M member 5)
- POM121L3P (POM121 transmembrane nucleoporin like 3, pseudogene)
- OR2W5 (olfactory receptor family 2 subfamily W member 5 (gene/pseudogene))
- OR2M7 (olfactory receptor family 2 subfamily M member 7)
- OR7C2 (olfactory receptor family 7 subfamily C member 2)
- OR2Y1 (olfactory receptor family 2 subfamily Y member 1)
- AL031601
- OR2A15P (olfactory receptor family 2 subfamily A member 15 pseudogene)
- INS (insulin)
- OR1I1 (olfactory receptor family 1 subfamily I member 1)
- OR1D3P (olfactory receptor family 1 subfamily D member 3 pseudogene)
- OR11H6 (olfactory receptor family 11 subfamily H member 6)
- OR4K5 (olfactory receptor family 4 subfamily K member 5)
- TAAR8 (trace amine associated receptor 8)
- PRR21 (proline rich 21)
